Organism: Caenorhabditis elegans
Source: Gene Ontology annotations
Aspect: molecular function
Evidence codes: IBA biological aspect of ancestor

Genes annotated directly (3):
- vglu-3 (putative vesicular glutamate transporter vglu-3): enables, IBA
- eat-4 (Major facilitator superfamily (MFS) profile domain-containing protein;putative vesicular glutamate transporter eat-4): enables, IBA
- vglu-2 (Major facilitator superfamily (MFS) profile domain-containing protein): enables, IBA

Further genes annotated to more specific terms (3):
stn-1, unc-17, snf-6

GO term: neurotransmitter transmembrane transporter activity
Enables the directed movement of a neurotransmitter into, out of or within a cell, or between cells. Neurotransmitters are any chemical substance that is capable of transmitting (or inhibiting the transmission of) a nerve impulse from a neuron to another cell.
Identifier: GO:0005326
Parent terms: is a transmembrane transporter activity
Child terms with annotated genes: acetylcholine transmembrane transporter activity (3); neurotransmitter:sodium symporter activity (1)
